Organism: Homo sapiens
Source: Human Phenotype Ontology gene annotations

Genes with this phenotype in their diseases (4):
- FASLG (Fas ligand): Autoimmune lymphoproliferative syndrome (ORPHA:3261, occasional)
- FAS (Fas cell surface death receptor): Autoimmune lymphoproliferative syndrome (ORPHA:3261, occasional)
- CASP10 (caspase 10): Autoimmune lymphoproliferative syndrome (ORPHA:3261, occasional)
- HLA-DPB1 (major histocompatibility complex, class II, DP beta 1): Chronic beryllium disease (ORPHA:133, frequent)

Genes in whose patients this phenotype was looked for and not seen (1):
- CARD9 (caspase recruitment domain family member 9): predisposition to invasive fungal disease due to CARD9 deficiency (OMIM:212050, 0/17)

Further genes annotated to more specific terms (24):
IRF4 POLD3 PTCRA PIK3R1 SASH3 AK2 RAG1 SMARCAL1 RAG2 KMT2D PIK3CG CARD11 CTNNBL1 IKZF2 ITPR3 IL27RA MAN2B2 NHEJ1 KDM6A DCLRE1C BCL11B POLD1 IL2RA BCL10

Phenotype: Abnormal CD4+ T cell subset proportion
Abnormal increase or decrease of any CD4+ T cell subpopulation, measured as percentage of total CD4+ T cells in the blood, compared to a reference range for a given sex and age-group.
Identifier: HP:0031392
Synonyms: Abnormal CD4+ T cell subset; Abnormal CD4+ T cell subsets; Abnormal helper T cell proportion; Abnormal proportion of CD4+ T cells; Abnormal proportion of CD4-positive helper T cells; Abnormal proportion of CD4-positive T cells
Parent terms: is a Abnormal T cell subset number
Child terms with annotated genes: Abnormal regulatory T cell proportion (4); Abnormal HLA-DR+ CD4+ T cell proportion (3); Abnormal naive CD4+ T cell proportion (16); Abnormal memory CD4+ T cell proportion (7)
